Organism: Homo sapiens
Source: ChEA3 tissue library, adipose
Content: genes co-expressed with the factor in samples of this tissue

Co-expressed genes (300):
HOXC6 LOX EN1 SSTR1 MARCHF4 C9orf50 FRMPD4 PRKD1 ALPK2 NTF3 PHETA2 VEGFC COL16A1 COL6A1 DDAH1 MFAP2 ADM2 NEXN GSDME GREM1 TRPC4 FTH1P12 LOXL2 KCNK2 FN1
CMKLR2 COL6A2 HOXB9 RPL29P19 KRT7 EIF2S2 HOXC4 CCIN PDIA3 NGF THY1 TNFRSF11B C12orf75 REXO2 GARS1 CLEC11A CFAP300 FTH1P3 MCU AFAP1 RP11-115L11.1 ARF4 KDELR2 AC008268.2 PRPH2
ALDH1L2 GAR1 TMEM267 TPM2 CALHM5 DBH DEPDC7 SARS1 STC2 CREB3L1 CEMIP PTX3 HOXC5 MICAL2 SLC6A9 FTCD PODNL1 TMEM240 DCTD RAB33A RGS7 ESPNL GPR176 VDR POFUT2
BASP1 CCN2 CALU ZNF560 CHST14 ATP6V0CP3 HHIPL1 TLCD3A BST1 TMEM47 RP11-474G23.1 CCDC89 PPIAP9 THAP10 DOK4 DEGS1 LRP12 CDC42EP5 GLS RP11-77K12.1 RCN3 PRAF2 PPP1R3C PAPSS2 C8orf48
BAX RECK LMO7 RPL7AP28 CCR10 GAS6 DUX4L50 ULBP2 ITGBL1 IKBIP THBS1 PLEKHN1 P4HA1 ERCC2 SHMT2 EMILIN1 SCARF2 ASNS MYDGF KLF16 ARID3C WNK4 CCDC140 MARS1 SLC13A3
ASB1 FKBP11 CNTNAP1 XPOT CTPS1 SLC1A1 RPL7P13 POSTN YIPF5 KCTD9 RMI1 VASN CHAC1 RPL14P1 MTHFD2 PSG5 CDH2 DSCC1 SERPINH1 SIPA1L1 SERPINE2 TPM4 BRSK1 TMEM50A FKBP9
FOXL1 ADAMTS2 TSLIG3A SLC16A3 CERCAM TRPV4 GRIN2D TGFB1I1 MARCKS FOXE1 ACAN PDCD1LG2 NUCB2 SLC7A1 BMPER SEC24D MARVELD1 CT62 TAX1BP3 MBTPS2 CDR2L NUDT11 HSPA13 CFAP184 CBS
FOXD1 ITGA11 CCDC74A RAI14 MTHFD1L RPSAP12 CLIC4 TRAM1 LRRC42 OSTC FAM3C2P PPIC PIGK ST6GALNAC5 P4HA2 GAPDHP64 IFI27L2 CCDC74B SAMTOR QSOX1 SH3RF1 HOXB5 HDGFP1 PCDHGA11 TMED9
MMP2 SEC61G PCDHGB5 TMEM263 AC022210.2 RP11-941H19.1 SLC38A4 GLTP SYDE1 ZFP69B SARDH LURAP1L RP11-252A24.8 PDIA5 TAGLN TGFBI TMEM87B RNASEH2CP1 PSAT1 TEAD3 RP11-114H7.1 LOC102724560 KCTD17 PRPS1 EPRS1
ARFGAP3 OSBPL3 CLIP3 GLT8D1 GPX8 SERP2 SLC9A7P1 SPCS3 CTD-2192J16.15 GAREM2 CDH13 CKAP4 UBTD2 TPBG RPL17P50 CH17-12M21.1 NDST1 FMN2 MEAK7 NUFIP1 FTH1P15 CTB-60B18.22 RPS2P7 CDR2 PDLIM2
RP11-436H11.1 NREP PRRX2 TXNDC5 OAT YY2 PYCR1 CCNE1 CTHRC1 PRR16 EVA1A RRAS2 MTX1LP GANAB NAT1 AC037459.4 RPSAP61 FZD7 ACVR1 LAYN METAP1 PREP FAM3C WASF1 RWDD4
TCEA1 EMP3 NHLRC4 CDK7 FST TENM2 PLOD1 ENO2 RELL2 SPOCK1 P4HA3 AADAT POPDC3 STAT1 RP11-578F21.10 NEK6 CNN2 UCK2 LOXL1 RP11-420L9.2 CCDC136 DCBLD1 CCN1 RP11-56M3.1 PPME1

Transcription factor: HOXC8 (homeobox C8)
